Type I diabetes mellitus
Homo sapiens, miEAA, KEGG mature

microRNAs (455):
hsa-let-7e-5p, hsa-let-7i-5p, hsa-miR-1-3p, hsa-miR-103b, hsa-miR-106a-3p, hsa-miR-106a-5p, hsa-miR-106b-5p, hsa-miR-10a-5p, hsa-miR-10b-3p, hsa-miR-10b-5p, hsa-miR-1207-5p, hsa-miR-122-5p, hsa-miR-1224-5p, hsa-miR-1228-3p, hsa-miR-1236-3p, hsa-miR-124-3p, hsa-miR-124-5p, hsa-miR-1249-5p, hsa-miR-1250-3p, hsa-miR-1253, hsa-miR-125a-5p, hsa-miR-125b-5p, hsa-miR-1260a, hsa-miR-1260b, hsa-miR-1271-5p,
hsa-miR-128-3p, hsa-miR-129-5p, hsa-miR-1297, hsa-miR-1299, hsa-miR-1301-3p, hsa-miR-1304-5p, hsa-miR-1306-5p, hsa-miR-130a-3p, hsa-miR-130b-5p, hsa-miR-133b, hsa-miR-134-5p, hsa-miR-136-5p, hsa-miR-139-3p, hsa-miR-141-5p, hsa-miR-142-3p, hsa-miR-143-3p, hsa-miR-143-5p, hsa-miR-145-5p, hsa-miR-146a-3p, hsa-miR-146a-5p, hsa-miR-148a-3p, hsa-miR-148a-5p, hsa-miR-148b-3p, hsa-miR-149-3p, hsa-miR-149-5p,
hsa-miR-152-3p, hsa-miR-152-5p, hsa-miR-153-5p, hsa-miR-1537-5p, hsa-miR-155-5p, hsa-miR-1587, hsa-miR-15a-5p, hsa-miR-15b-5p, hsa-miR-16-5p, hsa-miR-17-5p, hsa-miR-181a-5p, hsa-miR-181b-5p, hsa-miR-181c-5p, hsa-miR-181d-5p, hsa-miR-182-5p, hsa-miR-1827, hsa-miR-183-5p, hsa-miR-186-3p, hsa-miR-187-3p, hsa-miR-188-3p, hsa-miR-18a-3p, hsa-miR-18a-5p, hsa-miR-191-5p, hsa-miR-1910-3p, hsa-miR-1914-3p,
hsa-miR-196b-5p, hsa-miR-197-3p, hsa-miR-1972, hsa-miR-199a-3p, hsa-miR-199b-3p, hsa-miR-19a-3p, hsa-miR-19b-3p, hsa-miR-203a-3p, hsa-miR-204-5p, hsa-miR-20a-5p, hsa-miR-20b-5p, hsa-miR-21-3p, hsa-miR-21-5p, hsa-miR-211-5p, hsa-miR-2110, hsa-miR-214-3p, hsa-miR-214-5p, hsa-miR-216a-3p, hsa-miR-218-5p, hsa-miR-22-5p, hsa-miR-222-5p, hsa-miR-23a-3p, hsa-miR-24-3p, hsa-miR-2467-5p, hsa-miR-25-3p,
hsa-miR-26a-5p, hsa-miR-26b-5p, hsa-miR-27a-3p, hsa-miR-27b-3p, hsa-miR-296-3p, hsa-miR-29b-3p, hsa-miR-301a-5p, hsa-miR-301b-5p, hsa-miR-302a-3p, hsa-miR-302b-3p, hsa-miR-302c-3p, hsa-miR-302d-3p, hsa-miR-302e, hsa-miR-30a-3p, hsa-miR-30a-5p, hsa-miR-30b-5p, hsa-miR-30c-5p, hsa-miR-30d-3p, hsa-miR-30d-5p, hsa-miR-30e-3p, hsa-miR-30e-5p, hsa-miR-3118, hsa-miR-3125, hsa-miR-3129-5p, hsa-miR-3135b,
hsa-miR-3136-5p, hsa-miR-3144-5p, hsa-miR-3148, hsa-miR-3150b-3p, hsa-miR-3151-5p, hsa-miR-3153, hsa-miR-3154, hsa-miR-3156-3p, hsa-miR-3156-5p, hsa-miR-3167, hsa-miR-3175, hsa-miR-3183, hsa-miR-3184-5p, hsa-miR-3185, hsa-miR-3191-3p, hsa-miR-3191-5p, hsa-miR-3199, hsa-miR-32-5p, hsa-miR-320a-3p, hsa-miR-324-3p, hsa-miR-324-5p, hsa-miR-326, hsa-miR-329-3p, hsa-miR-330-5p, hsa-miR-331-3p,
hsa-miR-335-3p, hsa-miR-335-5p, hsa-miR-339-5p, hsa-miR-342-3p, hsa-miR-34a-5p, hsa-miR-3609, hsa-miR-3612, hsa-miR-3614-3p, hsa-miR-362-3p, hsa-miR-3620-3p, hsa-miR-3620-5p, hsa-miR-3622b-5p, hsa-miR-363-3p, hsa-miR-3652, hsa-miR-365a-5p, hsa-miR-365b-5p, hsa-miR-367-3p, hsa-miR-3672, hsa-miR-3681-3p, hsa-miR-3691-5p, hsa-miR-371a-5p, hsa-miR-371b-5p, hsa-miR-372-3p, hsa-miR-372-5p, hsa-miR-373-3p,
hsa-miR-373-5p, hsa-miR-376b-5p, hsa-miR-376c-5p, hsa-miR-379-3p, hsa-miR-383-3p, hsa-miR-3915, hsa-miR-3916, hsa-miR-3921, hsa-miR-3928-3p, hsa-miR-3929, hsa-miR-3941, hsa-miR-3978, hsa-miR-409-3p, hsa-miR-412-3p, hsa-miR-423-3p, hsa-miR-423-5p, hsa-miR-4251, hsa-miR-4252, hsa-miR-4263, hsa-miR-4284, hsa-miR-4287, hsa-miR-4301, hsa-miR-4302, hsa-miR-4311, hsa-miR-432-5p,
hsa-miR-4325, hsa-miR-4327, hsa-miR-4329, hsa-miR-4430, hsa-miR-4434, hsa-miR-4439, hsa-miR-4447, hsa-miR-4465, hsa-miR-4469, hsa-miR-4472, hsa-miR-4478, hsa-miR-4492, hsa-miR-4493, hsa-miR-4496, hsa-miR-4498, hsa-miR-450a-2-3p, hsa-miR-4510, hsa-miR-4511, hsa-miR-4513, hsa-miR-4516, hsa-miR-452-5p, hsa-miR-4524a-3p, hsa-miR-4531, hsa-miR-4534, hsa-miR-455-3p,
hsa-miR-4645-5p, hsa-miR-4649-3p, hsa-miR-4652-5p, hsa-miR-4653-5p, hsa-miR-4656, hsa-miR-4660, hsa-miR-4670-3p, hsa-miR-4673, hsa-miR-4675, hsa-miR-4685-3p, hsa-miR-4689, hsa-miR-4695-5p, hsa-miR-4697-3p, hsa-miR-4705, hsa-miR-4722-5p, hsa-miR-4723-3p, hsa-miR-4728-5p, hsa-miR-4731-5p, hsa-miR-4736, hsa-miR-4740-3p, hsa-miR-4741, hsa-miR-4752, hsa-miR-4753-3p, hsa-miR-4755-5p, hsa-miR-4756-3p,
hsa-miR-4763-3p, hsa-miR-4768-3p, hsa-miR-4768-5p, hsa-miR-4780, hsa-miR-4784, hsa-miR-4797-5p, hsa-miR-484, hsa-miR-485-3p, hsa-miR-485-5p, hsa-miR-491-5p, hsa-miR-495-5p, hsa-miR-496, hsa-miR-497-3p, hsa-miR-498-5p, hsa-miR-5001-5p, hsa-miR-5003-3p, hsa-miR-5006-3p, hsa-miR-5007-5p, hsa-miR-500b-3p, hsa-miR-502-5p, hsa-miR-503-3p, hsa-miR-504-3p, hsa-miR-504-5p, hsa-miR-5047, hsa-miR-5089-5p,
hsa-miR-509-3p, hsa-miR-512-3p, hsa-miR-513b-3p, hsa-miR-518a-5p, hsa-miR-518c-5p, hsa-miR-5194, hsa-miR-5195-5p, hsa-miR-5197-3p, hsa-miR-5197-5p, hsa-miR-519d-3p, hsa-miR-520a-3p, hsa-miR-520b-3p, hsa-miR-520c-3p, hsa-miR-520d-3p, hsa-miR-520e-3p, hsa-miR-520g-3p, hsa-miR-520h, hsa-miR-526b-3p, hsa-miR-527, hsa-miR-539-3p, hsa-miR-539-5p, hsa-miR-541-3p, hsa-miR-542-5p, hsa-miR-544a, hsa-miR-548ah-5p,
hsa-miR-548ao-5p, hsa-miR-548aw, hsa-miR-548ax, hsa-miR-548c-3p, hsa-miR-5582-5p, hsa-miR-5584-3p, hsa-miR-5584-5p, hsa-miR-5586-3p, hsa-miR-5589-5p, hsa-miR-5680, hsa-miR-5692a, hsa-miR-5696, hsa-miR-5703, hsa-miR-574-5p, hsa-miR-576-5p, hsa-miR-579-3p, hsa-miR-589-5p, hsa-miR-593-3p, hsa-miR-603, hsa-miR-605-3p, hsa-miR-6124, hsa-miR-6126, hsa-miR-6127, hsa-miR-6128, hsa-miR-6129,
hsa-miR-6130, hsa-miR-6133, hsa-miR-615-3p, hsa-miR-616-3p, hsa-miR-616-5p, hsa-miR-619-5p, hsa-miR-623, hsa-miR-626, hsa-miR-627-3p, hsa-miR-628-5p, hsa-miR-650, hsa-miR-6506-5p, hsa-miR-6511a-3p, hsa-miR-6511a-5p, hsa-miR-6511b-3p, hsa-miR-6513-3p, hsa-miR-6514-3p, hsa-miR-6515-3p, hsa-miR-6516-3p, hsa-miR-654-5p, hsa-miR-664b-3p, hsa-miR-665, hsa-miR-6715b-3p, hsa-miR-6732-5p, hsa-miR-6733-3p,
hsa-miR-6733-5p, hsa-miR-6734-5p, hsa-miR-6738-5p, hsa-miR-6739-5p, hsa-miR-6742-5p, hsa-miR-6750-5p, hsa-miR-6753-3p, hsa-miR-6756-5p, hsa-miR-676-5p, hsa-miR-6761-5p, hsa-miR-6764-3p, hsa-miR-6766-5p, hsa-miR-6768-5p, hsa-miR-6769b-3p, hsa-miR-6770-5p, hsa-miR-6773-3p, hsa-miR-6777-3p, hsa-miR-6777-5p, hsa-miR-6778-3p, hsa-miR-6780b-3p, hsa-miR-6785-5p, hsa-miR-6796-5p, hsa-miR-6797-5p, hsa-miR-6798-3p, hsa-miR-6800-3p,
hsa-miR-6801-3p, hsa-miR-6807-5p, hsa-miR-6808-5p, hsa-miR-6809-3p, hsa-miR-6810-3p, hsa-miR-6810-5p, hsa-miR-6811-3p, hsa-miR-6817-3p, hsa-miR-6818-3p, hsa-miR-6822-5p, hsa-miR-6824-3p, hsa-miR-6825-5p, hsa-miR-6829-5p, hsa-miR-6832-3p, hsa-miR-6833-3p, hsa-miR-6840-3p, hsa-miR-6841-3p, hsa-miR-6845-3p, hsa-miR-6846-3p, hsa-miR-6847-3p, hsa-miR-6854-5p, hsa-miR-6855-3p, hsa-miR-6857-3p, hsa-miR-6857-5p, hsa-miR-6858-5p,
hsa-miR-6859-3p, hsa-miR-6859-5p, hsa-miR-6864-3p, hsa-miR-6867-3p, hsa-miR-6867-5p, hsa-miR-6869-5p, hsa-miR-6873-3p, hsa-miR-6875-3p, hsa-miR-6876-3p, hsa-miR-6879-3p, hsa-miR-6883-5p, hsa-miR-6889-5p, hsa-miR-6893-5p, hsa-miR-6895-3p, hsa-miR-7107-3p, hsa-miR-7110-3p, hsa-miR-7113-3p, hsa-miR-7114-5p, hsa-miR-7150, hsa-miR-7156-3p, hsa-miR-7160-5p, hsa-miR-744-5p, hsa-miR-7515, hsa-miR-762, hsa-miR-765,
hsa-miR-767-5p, hsa-miR-7703, hsa-miR-7704, hsa-miR-7844-5p, hsa-miR-7849-3p, hsa-miR-7977, hsa-miR-8052, hsa-miR-8055, hsa-miR-8056, hsa-miR-8060, hsa-miR-8064, hsa-miR-8081, hsa-miR-8082, hsa-miR-8089, hsa-miR-8485, hsa-miR-875-3p, hsa-miR-876-5p, hsa-miR-877-3p, hsa-miR-887-3p, hsa-miR-9-5p, hsa-miR-92a-1-5p, hsa-miR-92a-2-5p, hsa-miR-92a-3p, hsa-miR-92b-3p, hsa-miR-93-5p,
hsa-miR-936, hsa-miR-940, hsa-miR-9500, hsa-miR-96-5p, hsa-miR-98-5p
